GO term: mitotic nuclear division
Species: Sus scrofa
Database: Gene Ontology annotations
Description: A mitotic cell cycle process comprising the steps by which the nucleus of a eukaryotic cell divides; the process involves condensation of chromosomal DNA into a highly compacted form. Canonically, mitosis produces two daughter nuclei whose chromosome complement is identical to that of the mother cell.
Identifier: GO:0140014
Synonyms: mitosis
Parent terms: is a nuclear division; is a mitotic cell cycle process
Child terms with annotated genes: mitotic sister chromatid segregation (105); mitotic centrosome separation (2); exit from mitosis (6); mitotic nuclear membrane organization (4)
Aspect: biological process
Evidence codes: IBA biological aspect of ancestor; IEA electronic annotation

Genes annotated directly (3):
- CCDC86 (coiled-coil domain containing 86): involved in, IEA
- KLHDC8B (kelch domain containing 8B): involved in, IBA; IEA
- USP16 (ubiquitin specific peptidase 16): involved in, IEA

Further genes annotated to more specific terms (115):
A0A287B5T7, A0A287BKF7, A0A4X1U928, A0A8W4FKF4, A0A8W4FM65, ABRAXAS1, ABRAXAS2, AKAP8, AKAP8L, ANKLE2, ANKRD53, ARHGEF10, AURKA, AURKB, BANF1, BCCIP, BECN1, CCDC61, CCDC66, CDC23, CDCA8, CDT1, CENPA, CENPC, CENPE,
CENPI, CEP192, CHEK2, CHMP1A, CHMP2A, CHMP2B, CHMP4A, CHMP5, CHMP6, CLASP1, CTDP1, CUL3, EML4, EPS8, ESPL1, F2Z5K9, H3-3A, INO80, KATNB1, KIF11, KIF14, KIF18A, KIF18B, KIF22, KIF23,
KIF2C, KIF3B, KIF4A, KIFC1, KLHL22, KNSTRN, KPNB1, MAD1L1, MAP10, MAP9, MIS12, MISP, MZT1, NCAPD2, NCAPD3, NCAPG, NCAPG2, NCAPH, NCAPH2, NDC80, NIPBL, NSL1, NUDC, NUF2, NUP62,
NUSAP1, PHF13, PLK1, PRC1, PRICKLE1, PRODH2, PSRC1, RAB11A, RACGAP1, RAN, RANGRF, REEP3, REEP4, RHOA, RRS1, SKA1, SKA2, SKA3, SMC1A, SMC2, SMC3, SMC4, SPAG5, SPAST, SPDL1,
SPICE1, STAG1, TEX14, TPX2, TUBG2, UBE2C, UBE2S, UHRF1, VPS4A, VPS4B, WAPL, WRAP73, ZNF207, ZW10, ZWINT
